# increased extremity angiosarcoma incidence

Organism: Mus musculus
Source: Mouse Genome Informatics, Mammalian Phenotype annotations of single-gene genotypes

higher than normal incidence of malignant neoplasm of soft tissues; thought to arise from endothelial cells of blood vessels

Genes whose perturbation gives this phenotype (1):
- Tsc2 (TSC complex subunit 2): Tsc2<tm1Djk>/Tsc2<+> PMID:10491404

Identifier: MP:0002049
Parent terms: is a increased hemangiosarcoma incidence
